Organism: Homo sapiens
Source: Probes & Drugs

Targets (13):
- ALDH1A1 (aldehyde dehydrogenase 1 family member A1): biochemical pActivity 4.4
- CHRM1 (cholinergic receptor muscarinic 1): biochemical pActivity 4.85
- CYP2D6 (cytochrome P450 family 2 subfamily D member 6 (gene/pseudogene)): biochemical pActivity 4.5
- CYP3A4 (cytochrome P450 family 3 subfamily A member 4): biochemical pActivity 4.9
- FFP: biochemical pActivity 4.8
- HTT (huntingtin): biochemical pActivity 4.45
- KMT2A (lysine methyltransferase 2A): biochemical pActivity 5.05
- LMNA (lamin A/C): biochemical pActivity 6.4
- MEN1 (menin 1): biochemical pActivity 5.05
- NFKB1 (nuclear factor kappa B subunit 1): biochemical pActivity 8.1
- RORC (RAR related orphan receptor C): biochemical pActivity 4.72
- TP53 (tumor protein p53): biochemical pActivity 4.8
- TSHR (thyroid stimulating hormone receptor): biochemical pActivity 4.5

Compound: thiothixene
